ZNF311 (zinc finger protein 311)
Homo sapiens, ChEA3 tissue library, innate immunity

Content: genes co-expressed with the factor in samples of this tissue

Co-expressed genes (300):
MSH2 DDC ZBED8 XXBAC-B562F10.12 TRAV36DV7 RP11-576N17.3 SNRPGP15 C17orf78 TRAJ40 RRM2P3 RP11-564D11.3 TRAJ54 GNL3LP1 TRAJ58 TRAJ56 SUGT1P1 RP11-462H3.2 RP5-854E16.2 UBTFL3 MIPEPP1 LRRC72 TRBJ2-5 TRAJ13 TRAJ61 TRAJ57
CHIAP3 OR7E121P TSPY2 XXBAC-B476C20.11 RP11-247I13.6 LINC02694 ANKRD30BP1 BRS3 RP4-654C18.1 HAUS6P2 TRAJ16 TRAJ59 TRAJ14 IL21 TRAJ30 TRAJ36 RP11-1O2.2 KRT85 TSPY1 NDUFS5P2 TSPY9 BCL2L12P1 KRT25 RP11-307F22.2 PDIA3P2
TRAV41 KLK9 SNRPCP10 KRT38 RP4-725G10.4 GARIN1B TSEN15P1 RPS27AP3 ELL2P2 CIB4 RP11-810D13.1 CTD-2200P10.1 IGFL1P1 SLFN14 TIMM9P1 LSP1P2 OR7E15P PSKH2 SHISAL2B DRD5 DYNLL1P2 LRRC20 RARS1P1 TRBV12-3 CTB-31N19.4
NDUFAF4P3 RP11-492C2.1 CTD-2302E22.5 RP1-39G22.4 NUP210P3 RP11-445N18.3 TRAJ23 ZNF287 RP11-326E7.1 ZNF607 NT5DC1 BARD1 CCDC175 PSAT1 CRYBB2 RP11-341N2.5 SPATA22 OR3A1 MTND1P20 PARP2 RPS5P2 FAM197Y3 HSFX2 TBC1D3P5 RP11-51F16.9
HELLS ZMYND19P1 NPM1P42 H2AB2 C18orf54 THEM5 GKAP1 CHCHD4P4 ARMC12 CEP78 PGM1 ANP32E WDHD1 LANCL1 CTD-2318O12.1 AC096664.1 TCF24 RRM2 RP11-467H10.1 PLA2G12AP1 ANKIB1 ZNF772 CLCNKB NDC80 CTD-2515H24.1
AARS1 RP3-354N19.3 CACNG3 TEDC2 CD6 DUX4L35 ASF1B HMGB3P32 RP11-585F1.6 HS3ST5 GARIN3 ALG9 CBX3 YWHAQ RPL5P35 FRMD5 ARL6 PCNA USP47 RP3-468K18.5 DENR SRR RPS17P5 HMGB1 STAU2
TPPP SVIL2P MTNAP1 AC073264.10 IMPACT STMN1 RP11-350G24.2 FBF1 POLA1 CEP290 KLHDC2 OXCT1 COPG2 NEDD1 SLC68A2P NUDT21 CDC45 CDC25C VPS35P1 BBOF1 PRTFDC1 HNRNPR AC068279.3 USP1 WDR88
PHGDH CAMK4 BBS1 CETN3 SET TMEM106C NAP1L4 SSX2IP GSTO3P TMEM237 EFCAB7 IFT70A ADAM20P1 HLTF SRP9 EXO1 AZIN1 ALKBH8 CBX5 AASDHPPT DDX1 TP53BP1 IPO9 GLP2R ZFP90
SUPT16H CLUL1 RP11-551L14.7 UFSP2 KIF23 RP11-124L9.6 LZTFL1 GGTLC5P ZNF260 RRM1 RFC4 RTF1 BRD3OS CAND1 NEK11 NUCKS1 CSDE1 PRKAR2B SEPTIN7 NONO RP11-174N3.4 HMGN2P21 FBXO45 NFE2L1 SLC5A9
CSNK2A1 BTBD10 SNAP25 HNRNPU THNSL1 KBTBD6 DASS-23B5.1 ARMC3 PHTF1 G3BP2 AP2B1 NEK1 WDR41 ZNF664 NELL2 KLHL12 CAPRIN1 MAPK8 STAMBP SP4 KIAA0319 RP5-1065J22.4 PTPRM BAGE2 ASNS
GCSH HBS1L MATR3 TRIM32 EXTL2 PNMA1 ATL1 RP11-587D21.1 RP11-290L1.4 SNAPC3 NFYB CEP97 PPIAL4A DHX40 ZNF334 CKAP5 ATXN7L3B XPO1 HACD3 IFT54 CMAS APOLD1 HIRIP3 EXD2 ATXN10
FXR1 ACBD5 EXOC5 ENOPH1 SMC3 API5 SFXN1 TSN EXOC6 RNF20 TCF19 ZKSCAN1 ZFP1 RP11-266L9.4 CBX1 STRADB PLCG1 GRSF1 ATAD1 DENND5B TPR DMD NSD2 HP1BP3 UBE2V2
